# acetaldehyde dehydrogenase (NAD+) activity

Organism: Pseudomonas aeruginosa PAO1
Source: Gene Ontology annotations
Aspect: molecular function
Evidence codes: IEA electronic annotation; ISS sequence or structural similarity

Catalysis of the reaction: acetaldehyde + NAD+ + H2O = acetate + NADH + 2 H+.

Genes annotated directly (1):
- fdhA (glutathione-independent formaldehyde dehydrogenase): enables, ISS; IEA

Identifier: GO:0140087
Parent terms: is a aldehyde dehydrogenase (NAD+) activity
